Organism: Drosophila melanogaster
Source: Alliance of Genome Resources curated wild-type expression

Genes expressed here (1):
- Poxn (Pox neuro): (third instar larval stage, in situ reporter) PMID:32216875

Structure: larval A18b neuron
Cholinergic premotor neuron of the larval abdominal neuromere that is part of lineage 18 (Carreira-Rosario et al., 2018). A18b neurons activate sequentially (anterior to posterior) during backwards locomotion (Carreira-Rosario et al., 2018). The A1 neuron, but not those in other neuromeres, receives input from a mooncrawler descending neuron (Carreira-Rosario et al., 2018).
Identifier: FBbt:00048579
Parent terms: is a larval abdominal NB2-4 primary interneuron; is a larval premotor neuron; is a larval cholinergic neuron
